Organism: Homo sapiens
Source: miEAA, miRPathDB GO Cellular component mature

microRNAs (47):
- hsa-let-7b-5p
- hsa-miR-103a-3p
- hsa-miR-107
- hsa-miR-124-3p
- hsa-miR-145-5p
- hsa-miR-146a-5p
- hsa-miR-152-3p
- hsa-miR-15a-5p
- hsa-miR-15b-5p
- hsa-miR-16-1-3p
- hsa-miR-16-5p
- hsa-miR-1825
- hsa-miR-191-5p
- hsa-miR-193b-3p
- hsa-miR-195-5p
- hsa-miR-196a-5p
- hsa-miR-198
- hsa-miR-200c-3p
- hsa-miR-203a-5p
- hsa-miR-206
- hsa-miR-212-3p
- hsa-miR-22-3p
- hsa-miR-26a-5p
- hsa-miR-27b-3p
- hsa-miR-29a-3p
- hsa-miR-29b-3p
- hsa-miR-29c-3p
- hsa-miR-302a-3p
- hsa-miR-34c-5p
- hsa-miR-424-5p
- hsa-miR-4310
- hsa-miR-449a
- hsa-miR-4524a-5p
- hsa-miR-4524b-5p
- hsa-miR-497-5p
- hsa-miR-503-5p
- hsa-miR-524-5p
- hsa-miR-541-5p
- hsa-miR-646
- hsa-miR-6765-5p
- hsa-miR-6802-5p
- hsa-miR-6838-5p
- hsa-miR-708-5p
- hsa-miR-7154-3p
- hsa-miR-7157-5p
- hsa-miR-765
- hsa-miR-95-3p

microRNA set: cyclin-dependent protein kinase holoenzyme complex
